# Down syndrome

Organism: Homo sapiens
Source: miEAA, MNDR precursor

microRNAs (548):
hsa-mir-196a-2, hsa-mir-498, hsa-mir-455, hsa-mir-3151, hsa-mir-596, hsa-mir-378e, hsa-mir-431, hsa-mir-1302-1, hsa-mir-329-2, hsa-mir-221, hsa-mir-517c, hsa-mir-619, hsa-mir-708, hsa-mir-520c, hsa-mir-744, hsa-mir-148b, hsa-mir-508, hsa-mir-509-1, hsa-mir-574, hsa-mir-1229, hsa-mir-1305, hsa-mir-199a-2, hsa-mir-647, hsa-mir-1285-1, hsa-mir-19a,
hsa-mir-15a, hsa-mir-1181, hsa-mir-526b, hsa-mir-802, hsa-mir-636, hsa-mir-564, hsa-let-7g, hsa-mir-663a, hsa-mir-520d, hsa-mir-29c, hsa-mir-376a-1, hsa-mir-181d, hsa-mir-409, hsa-mir-181b-1, hsa-let-7f-1, hsa-mir-1285-2, hsa-mir-616, hsa-mir-181c, hsa-mir-542, hsa-mir-557, hsa-mir-23a, hsa-mir-182, hsa-mir-513b, hsa-mir-33b, hsa-mir-548a-2,
hsa-mir-21, hsa-mir-517a, hsa-mir-625, hsa-mir-98, hsa-mir-4732, hsa-mir-1302-2, hsa-mir-627, hsa-mir-521-2, hsa-mir-485, hsa-mir-502, hsa-mir-331, hsa-mir-495, hsa-mir-500a, hsa-mir-16-2, hsa-mir-941-3, hsa-mir-139, hsa-mir-582, hsa-mir-571, hsa-mir-144, hsa-mir-376c, hsa-mir-3157, hsa-mir-518a-2, hsa-mir-101-1, hsa-mir-1266, hsa-mir-422a,
hsa-mir-300, hsa-mir-100, hsa-mir-610, hsa-mir-330, hsa-mir-3179-3, hsa-mir-377, hsa-mir-1287, hsa-mir-3148, hsa-mir-603, hsa-mir-572, hsa-mir-450b, hsa-mir-30b, hsa-mir-490, hsa-mir-29a, hsa-mir-614, hsa-mir-101-2, hsa-mir-509-3, hsa-mir-518c, hsa-mir-454, hsa-mir-550b-1, hsa-let-7f-2, hsa-mir-372, hsa-mir-154, hsa-mir-493, hsa-mir-208a,
hsa-mir-500b, hsa-mir-362, hsa-mir-30a, hsa-mir-1915, hsa-mir-512-2, hsa-mir-323a, hsa-mir-103a-1, hsa-mir-99b, hsa-mir-19b-2, hsa-mir-570, hsa-mir-320d-1, hsa-mir-569, hsa-mir-548b, hsa-mir-449b, hsa-let-7d, hsa-mir-92a-1, hsa-mir-153-2, hsa-mir-325, hsa-mir-550a-3, hsa-mir-524, hsa-mir-513c, hsa-mir-3667, hsa-let-7a-3, hsa-mir-602, hsa-mir-124-1,
hsa-let-7b, hsa-mir-539, hsa-mir-215, hsa-mir-125b-1, hsa-mir-381, hsa-mir-194-1, hsa-mir-329-1, hsa-mir-503, hsa-mir-520b, hsa-mir-138-2, hsa-mir-151a, hsa-mir-548c, hsa-mir-511, hsa-mir-3196, hsa-mir-514a-2, hsa-mir-363, hsa-mir-718, hsa-mir-26a-2, hsa-mir-518b, hsa-mir-509-2, hsa-mir-519b, hsa-mir-1302-6, hsa-mir-125b-2, hsa-mir-1-1, hsa-mir-365a,
hsa-mir-938, hsa-mir-1246, hsa-mir-450a-2, hsa-mir-205, hsa-mir-545, hsa-mir-145, hsa-mir-550b-2, hsa-mir-17, hsa-mir-127, hsa-mir-662, hsa-mir-506, hsa-mir-31, hsa-mir-25, hsa-mir-296, hsa-mir-449a, hsa-mir-30c-1, hsa-mir-632, hsa-mir-1298, hsa-mir-103b-2, hsa-mir-302a, hsa-mir-338, hsa-mir-3186, hsa-mir-668, hsa-mir-204, hsa-mir-885,
hsa-let-7i, hsa-mir-584, hsa-mir-378a, hsa-mir-1258, hsa-mir-1227, hsa-mir-135b, hsa-mir-301b, hsa-mir-1293, hsa-mir-433, hsa-mir-1322, hsa-mir-302f, hsa-mir-520h, hsa-mir-378d-2, hsa-mir-1302-4, hsa-mir-196a-1, hsa-mir-654, hsa-mir-1909, hsa-mir-33a, hsa-mir-136, hsa-mir-361, hsa-mir-648, hsa-mir-24-1, hsa-mir-520a, hsa-mir-146b, hsa-mir-421,
hsa-mir-328, hsa-mir-516a-1, hsa-mir-32, hsa-mir-646, hsa-mir-199b, hsa-mir-601, hsa-mir-16-1, hsa-mir-376a-2, hsa-mir-595, hsa-mir-9-3, hsa-mir-661, hsa-mir-1234, hsa-mir-942, hsa-mir-410, hsa-mir-10b, hsa-mir-491, hsa-mir-34b, hsa-mir-583, hsa-mir-26a-1, hsa-mir-4306, hsa-mir-1537, hsa-mir-1233-2, hsa-mir-615, hsa-mir-1-2, hsa-mir-346,
hsa-mir-27b, hsa-mir-642b, hsa-mir-1260a, hsa-mir-129-2, hsa-mir-22, hsa-mir-519d, hsa-mir-1471, hsa-mir-514a-1, hsa-mir-302e, hsa-mir-516b-2, hsa-mir-1179, hsa-mir-202, hsa-mir-196b, hsa-mir-10a, hsa-mir-1290, hsa-mir-320b-2, hsa-mir-1296, hsa-mir-197, hsa-mir-600, hsa-mir-142, hsa-mir-487a, hsa-mir-191, hsa-mir-218-2, hsa-mir-143, hsa-mir-150,
hsa-mir-518f, hsa-mir-492, hsa-mir-657, hsa-mir-30e, hsa-mir-650, hsa-mir-302d, hsa-mir-379, hsa-mir-599, hsa-mir-124-2, hsa-mir-448, hsa-mir-449c, hsa-mir-138-1, hsa-mir-515-1, hsa-mir-200a, hsa-mir-518e, hsa-mir-548d-2, hsa-mir-526a-1, hsa-mir-27a, hsa-mir-95, hsa-mir-520e, hsa-mir-192, hsa-mir-212, hsa-mir-711, hsa-mir-888, hsa-mir-223,
hsa-mir-4257, hsa-mir-1303, hsa-mir-181a-1, hsa-mir-20a, hsa-mir-2115, hsa-mir-320c-1, hsa-mir-193b, hsa-mir-1302-3, hsa-mir-941-1, hsa-mir-151b, hsa-mir-376b, hsa-mir-933, hsa-mir-214, hsa-mir-24-2, hsa-mir-608, hsa-mir-210, hsa-mir-3179-1, hsa-mir-487b, hsa-mir-1202, hsa-mir-188, hsa-mir-766, hsa-mir-34a, hsa-mir-629, hsa-mir-378d-1, hsa-mir-592,
hsa-mir-514a-3, hsa-mir-195, hsa-mir-125a, hsa-mir-429, hsa-mir-18b, hsa-mir-375, hsa-mir-641, hsa-mir-367, hsa-mir-7-1, hsa-mir-589, hsa-mir-548a-3, hsa-mir-1224, hsa-mir-299, hsa-mir-337, hsa-mir-29b-2, hsa-mir-575, hsa-mir-1286, hsa-mir-378f, hsa-mir-218-1, hsa-mir-617, hsa-mir-488, hsa-mir-3940, hsa-mir-1233-1, hsa-mir-335, hsa-mir-944,
hsa-mir-3130-1, hsa-mir-1469, hsa-mir-141, hsa-mir-935, hsa-mir-516b-1, hsa-mir-126, hsa-mir-577, hsa-mir-941-4, hsa-mir-655, hsa-mir-124-3, hsa-mir-187, hsa-mir-18a, hsa-mir-217, hsa-mir-320c-2, hsa-mir-183, hsa-mir-373, hsa-mir-501, hsa-mir-153-1, hsa-mir-450a-1, hsa-mir-504, hsa-mir-659, hsa-mir-2861, hsa-mir-451b, hsa-mir-378b, hsa-mir-382,
hsa-mir-369, hsa-mir-374b, hsa-mir-342, hsa-let-7a-2, hsa-mir-297, hsa-mir-424, hsa-mir-522, hsa-mir-621, hsa-mir-320d-2, hsa-mir-3130-2, hsa-mir-132, hsa-mir-660, hsa-mir-624, hsa-mir-499b, hsa-mir-411, hsa-mir-1207, hsa-mir-519a-1, hsa-mir-548d-1, hsa-mir-760, hsa-mir-378h, hsa-mir-185, hsa-mir-190a, hsa-mir-769, hsa-mir-605, hsa-mir-208b,
hsa-mir-767, hsa-mir-1231, hsa-mir-3163, hsa-mir-103b-1, hsa-mir-507, hsa-mir-642a, hsa-mir-152, hsa-mir-96, hsa-mir-155, hsa-mir-520g, hsa-mir-181b-2, hsa-mir-29b-1, hsa-mir-1827, hsa-mir-489, hsa-mir-567, hsa-mir-519a-2, hsa-mir-365b, hsa-mir-612, hsa-mir-99a, hsa-mir-30c-2, hsa-mir-133a-1, hsa-mir-652, hsa-mir-483, hsa-mir-340, hsa-mir-658,
hsa-mir-211, hsa-mir-122, hsa-mir-432, hsa-mir-611, hsa-mir-548a-1, hsa-mir-874, hsa-mir-193a, hsa-mir-19b-1, hsa-mir-383, hsa-mir-224, hsa-mir-552, hsa-mir-15b, hsa-mir-510, hsa-mir-146a, hsa-mir-550a-1, hsa-mir-515-2, hsa-mir-326, hsa-mir-216a, hsa-mir-499a, hsa-mir-1323, hsa-mir-378i, hsa-mir-181a-2, hsa-mir-298, hsa-mir-873, hsa-mir-525,
hsa-mir-638, hsa-mir-633, hsa-mir-484, hsa-mir-494, hsa-mir-516a-2, hsa-mir-518a-1, hsa-mir-630, hsa-mir-1273c, hsa-mir-532, hsa-mir-200c, hsa-mir-345, hsa-mir-1302-7, hsa-mir-640, hsa-mir-1247, hsa-mir-133a-2, hsa-mir-1271, hsa-mir-544a, hsa-let-7c, hsa-mir-1183, hsa-mir-92a-2, hsa-mir-149, hsa-mir-374a, hsa-mir-7-3, hsa-mir-520f, hsa-mir-513a-1,
hsa-mir-1275, hsa-mir-521-1, hsa-mir-2110, hsa-mir-339, hsa-mir-1245b, hsa-mir-1249, hsa-mir-302b, hsa-mir-147b, hsa-mir-23b, hsa-mir-765, hsa-mir-28, hsa-mir-378c, hsa-mir-675, hsa-mir-505, hsa-mir-561, hsa-mir-622, hsa-mir-190b, hsa-mir-320e, hsa-mir-200b, hsa-mir-922, hsa-let-7e, hsa-mir-527, hsa-mir-497, hsa-mir-106a, hsa-mir-628,
hsa-mir-590, hsa-mir-130b, hsa-mir-550a-2, hsa-mir-1301, hsa-mir-7-2, hsa-mir-323b, hsa-mir-1299, hsa-mir-106b, hsa-mir-423, hsa-mir-140, hsa-mir-758, hsa-mir-128-1, hsa-mir-519c, hsa-mir-198, hsa-mir-199a-1, hsa-mir-1228, hsa-mir-1180, hsa-mir-425, hsa-mir-371a, hsa-mir-544b, hsa-mir-20b, hsa-mir-129-1, hsa-mir-523, hsa-mir-370, hsa-mir-302c,
hsa-mir-324, hsa-mir-147a, hsa-mir-216b, hsa-mir-598, hsa-mir-135a-2, hsa-mir-105-2, hsa-mir-34c, hsa-mir-135a-1, hsa-mir-128-2, hsa-mir-519e, hsa-mir-1908, hsa-mir-526a-2, hsa-mir-301a, hsa-mir-9-1, hsa-mir-663b, hsa-mir-2355, hsa-let-7a-1, hsa-mir-9-2, hsa-mir-591, hsa-mir-3179-2, hsa-mir-637, hsa-mir-93, hsa-mir-194-2, hsa-mir-148a, hsa-mir-512-1,
hsa-mir-222, hsa-mir-103a-2, hsa-mir-186, hsa-mir-320b-1, hsa-mir-593, hsa-mir-513a-2, hsa-mir-26b, hsa-mir-1302-8, hsa-mir-130a, hsa-mir-384, hsa-mir-1302-5, hsa-mir-671, hsa-mir-378g, hsa-mir-452, hsa-mir-134, hsa-mir-30d, hsa-mir-635, hsa-mir-451a, hsa-mir-92b, hsa-mir-320a, hsa-mir-1236, hsa-mir-105-1, hsa-mir-551a
